GO term: response to corticosterone
Species: Gallus gallus
Database: Gene Ontology annotations
Description: Any process that results in a change in state or activity of a cell or an organism (in terms of movement, secretion, enzyme production, gene expression, etc.) as a result of a corticosterone stimulus. Corticosterone is a 21 carbon steroid hormone of the corticosteroid type, produced in the cortex of the adrenal glands. In many species, corticosterone is the principal glucocorticoid, involved in regulation of fuel metabolism, immune reactions, and stress responses.
Identifier: GO:0051412
Synonyms: response to corticosterone stimulus
Parent terms: is a response to glucocorticoid; is a response to mineralocorticoid; is a response to alcohol; is a response to ketone
Child terms with annotated genes: cellular response to corticosterone stimulus (1)
Aspect: biological process
Evidence codes: IDA direct assay

Genes annotated directly (5):
- BPIFB2 (BPI fold containing family B member 2): involved in, IDA (occurs in albumen) PMID:25436390
- EXFABP (extracellular fatty acid-binding protein): involved in, IDA (occurs in albumen) PMID:25436390
- OVAL (ovalbumin (SERPINB14)): involved in, IDA PMID:6329659
- OVALX (ovalbumin-related protein X (SERPINB14C)): involved in, IDA (occurs in albumen) PMID:25436390
- SPINK5 (serine peptidase inhibitor, Kazal type 5): involved in, IDA (occurs in albumen) PMID:25436390

Further genes annotated to more specific terms (1):
NR3C1
